Organism: Gallus gallus
Source: Gene Ontology annotations
Aspect: biological process
Evidence codes: IBA biological aspect of ancestor; IEA electronic annotation

Genes annotated directly (4):
- CDK5RAP2 (CDK5 regulatory subunit associated protein 2): involved in, IBA; IEA
- LCMT1 (leucine carboxyl methyltransferase 1): involved in, IBA
- PRPF4B (pre-mRNA processing factor 4B): involved in, IEA
- USP44 (ubiquitin specific peptidase 44): involved in, IEA

Further genes annotated to more specific terms (8):
- DYNC1LI1 (dynein cytoplasmic 1 light intermediate chain 1)
- GEN1 (GEN1, Holliday junction 5' flap endonuclease)
- MAD2L1 (mitotic arrest deficient 2 like 1)
- MAD2L1BP (MAD2L1 binding protein)
- NDC80 (NDC80, kinetochore complex component)
- SKA3 (spindle and kinetochore associated complex subunit 3)
- TPR (translocated promoter region, nuclear basket protein)
- XRCC3 (X-ray repair cross complementing 3)

GO term: regulation of mitotic cell cycle spindle assembly checkpoint
Any process that modulates the rate, frequency, or extent of the mitotic cell cycle spindle assembly checkpoint, a cell cycle checkpoint that delays the metaphase/anaphase transition of a mitotic nuclear division until the spindle is correctly assembled and chromosomes are attached to the spindle.
Identifier: GO:0090266
Parent terms: is a regulation of mitotic nuclear division; is a regulation of mitotic sister chromatid separation; is a regulation of mitotic metaphase/anaphase transition; is a regulation of mitotic sister chromatid segregation; is a regulation of mitotic spindle checkpoint
Regulates: regulates mitotic spindle assembly checkpoint signaling
Child terms with annotated genes: positive regulation of mitotic cell cycle spindle assembly checkpoint (6); negative regulation of mitotic spindle assembly checkpoint signaling (2)
